# GCA

Organism: Homo sapiens
Source: Enrichr library BioPlex 2017
Set type: proteins that physically interact with the named protein or belong to its complex
Resource: http://bioplex.hms.harvard.edu/

Genes (11):
NEU4, TMEM255A, STMN4, PARVA, CIRSR, SYPL2, FBXL5, ICMT, DUS4L, SIGLECL1, FGB
